DCP1A (decapping mRNA 1A) (part 3 of 3)
Homo sapiens, TFLink, small- and large-scale evidence

Targets, continued:
KLLN, JAG2, SCAF11, INCENP, SLC35A5, EREG, ATP5MG, IDI1, RAD54B, ATRX, EIF5B, USP1, OAZ1, TECPR2, CCDC7, LYAR, IGFBP6, RBX1, ALKBH2, PPRC1, MAGOH, RASD1, PLXNB3, LYRM4, PABPC1,
DLX2, BORCS5, GNAI3, MET, FANCC, SRP72, FADS2, ECI2, CDS2, BLOC1S3, NCOA6, KNSTRN, OGG1, ZNF778, TMC5, GRB2, SBK1, LRP11, NEU3, ERBB2, SEC62, LRRFIP2, FLI1, CHCHD2, TMPPE,
ERI3, PCDH10, PEPD, HOMER2, SNX3, IL6R, XTBD1, TCEAL8, NOCT, SNW1, GUCY1A2, KAT6B, TXNDC16, LYPLA2, MIS18A, TSNARE1, ZNF718, AKR1B1, RBM7, ABHD10, PRKAG2, DYRK1A, DERL1, ORC1, NSD1,
CAPNS1, CIRBP, RUBCN, PIK3R3, ZNF189, RPRD1B, SERPINF1, MT1X, ZNF490, HYCC2, GPR85, CEP85, SLC22A5, FGD6, PHC2, PNPT1, KCTD5, IPO5, SLC66A1, DYNLT2, KHSRP, ZER1, CARNMT1, RPRD2, POLE4,
NBAS, WDFY3, THBS3, CAPZA1, PNRC1, PSME3IP1, GOPC, ANKRD9, ACSF3, IGF2BP2, NRXN1, P4HB, USP22, ZKSCAN1, DPH1, BTF3, PNO1, SPTSSA, GPRIN3, RNF207, MTPAP, TST, BNIP3, SLC38A2, ABTB3,
CEP152, TMSB4X, ABT1, CCDC178, MAPK3, VIPAS39, LAPTM4A, PKIB, GATA3, HERPUD1, COG2, MGLL, SMAD6, CNIH1, PLIN2, RELL1, SPATA2, LRRC8C, GORASP1, ZNF573, USP30, ZNF721, TERF1, PLEKHA1, CPD,
PPP1R18, PIK3C2A, STAT2, LRP1B, ANKRD40, CHRAC1, RHOB, RPS5, LYRM1, GPX3, SNX5, UBAP2L, NOA1, FADD, POLH, KIAA0825, BCAS2, ILRUN, COL9A3, ARK2C, ZNF829, SMG7, DR1, ZNF559, HARBI1,
PDE3B, CMC4, COX11, RPS10, UBAP1, KBTBD3, KLHL23, TBC1D31, FAN1, DBI, CLCN5, FBXL19, PDIA4, TAF1, DDX18, DNM1, PGGHG, HOXA1, KATNAL1, ICAM4, FAM76A, KLHL28, PSMC1, ATXN1L, CEP95,
ACER3, NGFR, HTD2, TXLNG, NEURL4, MYO9B, ALDH1B1, TNIP2, SPRYD4, MARCKS, ZMYND10, LMNA, GPATCH2L, AMZ2, TICRR, PPP1R12B, ICMT, PNPLA8, PEX13, TCTA, FOXJ3, HDAC6, C8orf76, RNF32, GET3,
SEMA4A, KLHL9, MRPL14, STK40, NDUFAF6, ZNF761, TRMT2A, SRI, ACVR1, EP400, COQ5, SMOC1, ANKRD36, USP24, FECH, IL5, HNRNPU, ITGB7, METTL15, TMUB2, USP32, DNAJC30, MRPL32, NOL9, LYSMD4,
BTG2, LZTS3, MTHFR, ALG5, TSPYL2, PLS1, C6orf120, SEC23B, LARP4, CLIP1, VPS50, HDHD3, SQLE, AZI2, TYW1, SPATA6, NCS1, TMEM263, RAB38, CCDC142, DLG1, CYGB, ZNF234, PTPN9, PRKAG1,
DBF4, RAB4A, PGLS, ZNF771, ATP5MF, RPL21, MICALL2, KIF1B, TMEM147, GPC6, D2HGDH, TMEM37, RMI1, EVL, ZNF629, FARS2, STARD3NL, KIF4A, FBXO6, HIPK2, WDR75, NDEL1, POC5, SNAI1, NOL3,
TIGAR, EED, CHST8, RAD9A, SSBP3, SPATA20, FAM169A, ASNS, TTC39B, CAMK2D, ANKRD13D, APEH, RXRB, DVL1, FAM8A1, ARRDC3, DNASE1, ZNF615, MRTO4, CTPS1, LPCAT3, DRC9, GRK4, PI4KB, GTF3C5,
GALE, RBM3, EIF4H, BANF1, RPIA, ENPP3, MAPK10, ZBED11, CCDC122, TATDN3, EPS8, RNPEP, CCT8, SUB1, PBDC1, ABCB9, CMTM7, DDX56, SLC38A1, SPTLC1, DNAJA3, RABEP1, FBXW8, RB1, ATP5MJ,
GSKIP, RARS2, LEMD3, SCRN3, ULBP3, MORC4, PRP4K, ZFP69B, AFF4, BCL2, NQO2, CDK5RAP1, ZNF684, STRIP2, IZUMO4, SNX4, CASTOR3P, ERMAP, BHLHE41, COG8, MTMR11, TMEM232, RIF1, UPF1, TCAF1,
SLC22A4, GSR, AURKAIP1, RADX, USP8, MTHFS, ABTB1, TM9SF2, SDC4, DLX1, NANS, ANKRD18A, MBD3, ZDHHC17, EPAS1, RAN, VASH1, MED8, RBMS1, ZNF76, IST1, SAMD13, AK6, FXR2, ZNF747,
SEMA3F, BUB1B, CERCAM, SACM1L, STX7, UBE2B, MON2, AGPAT4, TSPEAR, SNRPD3, SREBF1, NUP133, LDLRAD3, MINK1, CEBPG, SUCO, LIN52, ALDH7A1, USP51, PAK2, MIDN, LRCH4, FASTK, PLCB1, NEDD1,
CTH, IER2, IER5, RSAD1, LAMTOR3, FBXL8, ZFYVE9, RPL36, C4orf46, NSUN3, SP9, ATP6V1A, CTBP1, CCDC138, KLC4, HNF1A, RND1, FBXO21, GNA12, PSMC4, NEK9, METRN, PEX10, EBAG9, ABCA5,
TMEM165, ITGA4, AHCYL1, UCP2, HOXD11, AARSD1, ASIC1, APRT, FOXM1, TRAP1, CSPP1, TRAPPC2L, TMX3, MAPK15, BLOC1S4, SH3BP5, TBC1D32, ERLIN2, COG5, CNOT12, HAUS3, GMNC, TDRKH, LRRK2, PPP5D1P,
CD82, UBXN7, SLC39A7, STAU2, EIPR1, ACBD4, SLC24A1, SHC1, PGAM5, HDIP1, B2M, CLDND2, EDARADD, KLRG1, ETFB, FBXO46, PDP1, SURF1, MZT2B, KIAA2013, ARMCX2, VAMP1, MED24, RPL38, SUMO1,
BTBD9, PPM1H, AKTIP, MRPS25, ZNF140, ALDH1A3, RBM48, HACL2, GSTP1, SRSF9, PIAS3, PRPF40B, SEC61G, CATSPERD, TRAM1, HIRA, IFT27, MRPS7, NOL7, SIPA1, TMEM170B, UBALD2, TRMT112, ABLIM2, GAS1,
USP36, CABYR, TRIM45, PANK3, CUL9, MMP17, SCAF1, C8orf33, FLOT2, OSCP1, NCOR2, DDHD2, CHST15, UBE2J1, PSMB10, SOD1, NUDT22, ST6GAL1, AHNAK, SUCLG2, KIAA1328, SIGMAR1, MRPS26, CWH43, SPIN3,
LRRC59, SNX18, KCNN3, ATF4, RPL13, ZFR, CD2BP2, TSHZ1, CDKAL1, SLC7A8, PRXL2C, MERTK, COX7C, RPS27A, HGH1, RHPN1, ENOSF1, EIF3I, SMC1A, AKT3, REM2, ACAD8, NABP2, PEMT, EMC6,
REL, INF2, ADD2, RPL4, EIF2AK4, LRRC42, ETFA, ACTR6, ANKRD17, TMUB1, CCNA2, LAMTOR4, PAIP1, AGFG1, ZNFX1, CDPF1, ST8SIA6, EBF3, FBXW11, C22orf39, GAS2L3, IARS2, IL1RAP, EFTUD2, ECH1,
ERICH6, SERPINI1, DHX15, UQCRB, BFSP1, SNX6, MTHFD2, CCDC183, RAD51C, VPS45, RILPL1, LARP7, BLTP3B, LRRC58, LETMD1, RPS11, ZNF23, CCDC157, MRPL10, GPAT3, SSBP2, SOX13, MRPL57, TBCA, PTP4A1,
KIF7, EI24, GPBP1, WASF3, SLC38A12, CCDC102B, ZNRF2, GDF5, CUL4B, H2AC11, ZSCAN25, NADK, ZBED8, HOOK3, KCTD7, RCN2, TENT4B, ATXN7L3, SQOR, MGME1, NUP155, PCLAF, SLC41A3, POLA1, RPS24,
CEACAM19, PIERCE1, ATP6V1G2, GPAA1, XRCC4, VGLL4, PWWP2A, TOR2A, TAF5L, GATM, NOL4, METTL16, TTLL4, MRI1, COX6C, VPS9D1, NAIF1, STIMATE, TCP11L1, TARS1, CRPPA, ARPC1B, FBXO28, PHOX2A, IFT74,
PAQR3, NLRP14, JRK, GMCL1, CFAP43, ALAS1, ZNF8, ZDHHC6, ANXA5, FAM13A, POLR3H, UBXN2B, FBXL14, NIM1K, PDS5A, SLC30A1, PRRG2, SEPTIN2, DDX50, HARS1, HECTD3, RECQL5, DORIP1, SRFBP1, KMT2A,
CENPI, FHIP1A, SGSM3, ZNF33B, LUC7L, DUSP22, MANBA, ZNF581, CTNND1, RPL37, SPNS1, REST, ATF6, ERFE, DIDO1, ULK2, BCL2L12, LIMK2, SLC38A7, C12orf76, SPSB1, ARHGEF28, L3MBTL2, RYBP, PDPK1,
ZSWIM1, TRIM59, SS18L2, KBTBD4, PORCN, ZNF525, CARMIL1, RPL26L1, PLK3, FOXL3, EZH1, PARP2, KDM1B, DNAJC2, ARMC1, M6PR, CHKB-CPT1B, LYNX1, PSCA, MRPL40, CAPN7, GTPBP2, CHAF1B, TMTC1, ZKSCAN2,
ANK2, ADGRG6, MPHOSPH10, PDAP1, YTHDF2, PA2G4, WDR41, ACOX3, TES, ERAL1, PSMG1, CSNK2A1, CLCN6, ANP32E, PGF, APTX, SLC35D4, NEFL, SKA2, ABRAXAS1, HELB, MBD4, EAF1, PTPN4, BMS1,
C22orf46P, RNF38, RPL10A, POLE2, C1orf56, PDZD11, RPL30, WDR53, RAB30, UNC5C, HADHB, USP10, SLC50A1, MAP3K3, CDC25C, RBM20, TMEM258, TAS1R1, ZMPSTE24, CCDC34, B4GALT7, GALNT11, NPY1R, HDAC4, DHPS,
EEF1AKMT4-ECE2, UPF2, COMMD2, GPR161, YAF2, EPC1, PSRC1, TJP3, SSNA1, SNRNP40, PEX12, MTNAP1, PRR3, SMARCA4, ERLEC1, DOCK3, ATG4B, WDR37, MAP4, ZNF397, CDK5RAP2, TSPAN6, SUSD6, TLE7, HMG20A,
AAR2, ISYNA1, MOB1A, TBC1D20, VDAC1, ZNF174, METTL1, NUS1, UBE2Q2, TUBB, SELENOW, EGR1, DENND11, YTHDF3, SUCLA2, EEIG1, ARK2N, EXOSC1, RAPGEF2, SLC35F2, SOCS1, TMEM11, NDUFAF1, PEAK1, PBX1,
CD58, BRD4, ZNF786, PARPBP, CYP26A1, MTRR, ZNF644, TRIM26, MTX2, LCOR, CHD4, MC1R, POU3F2, MYCBP, PRKCE, APLF, SAMD15, BCLAF1, ZCWPW2, VPS13B, EMC9, SNX30, ELMO3, CEP19, ZNF513,
POLR2L, CPT1C, RGCC, PASK, AP3B1, ERCC6, STK11IP, KANSL2, MKNK2, CCDC137, NUFIP1, RAP2B, HSPE1-MOB4, AARS2, NTPCR, CCNYL1, ZNF593, MRPS15, ZNF264, NAT8, WDR3, CCT6A, SEMA6A, AXL, DENND4B,
OGT, NPL, ZSWIM6, TM9SF3, ACSL1, ZNF367, SEC14L5, ABI2, NRF1, NOL8, NOP10, PPP4R3A, TM9SF1, ZNF14, GALK1, ACTR2, MSI1, CXXC5, HAND2, ZDHHC18, TMEM260, TAF5, SLC25A14, YBX1, SRCAP,
KNL1, TPI1, RUSC2, BLOC1S5, ZPR1, INAFM1, SPC25, ZNF16, ZBTB10, PPP6R2, WRN, CIMAP1D, GSTO1, ANKS3, CDCA7, TMEM250, TMEM65, ERBIN, WAS, EFNA3, YTHDF1, PARL, ARHGAP44, RNASEH2A, SYK,
CAMSAP2, NANOS1, ZNF511, HCN3, SRPK1, TRMT1L, GOT2, SLC9A8, HACD3, PPP2R5B, HSCB, CARINH, PRPF39, ZNF611, CABLES1, SRRM1, TSC2, FKBPL, ACADL, ZNF324, EXOC6B, NPAT, CDIPT, IPO7, PON2,
RETSAT, SAT2, NDUFC1, HSPA1B, EMC3, SMPD3, EIF2AK3, PARP9, ADCK1, UNC50, AGPAT3, NOP16, GSTM3, LRRC41, RUNX2, SPACA6, ADAT2, PPP1R21, GEN1, CARD8, KCNG1, NAT9, SCARB1, SNRNP27, JMJD4,
CSNK1E, ZNF106, HOMER1, ZBTB7C, NEMP1, CLCN7, MOCS2, AP4S1, TTC14, RRP7A, UQCR11, FAXC, TLE3, ALDH9A1, ABHD2, PIGX, ALKBH1, TIFA, ETF1, TMEM256, MSH5, ZC3H10, PPT1, ZNF283, PRKACA,
HCFC2, DAG1, AAK1, RELA, MED28, MANSC1, FAM161A, CREM, ST7, PEX19, ELOC, ABHD6, AURKA, NENF, SLC4A1AP, MTG2, PRELID2, VMA22, ELAC2, AP1S1, RTKN2, MYL12B, COMMD6, CLNS1A, CHML,
BLM, SLC8B1, SLC39A1, ABI1, SEC31B, SLBP, PDIA5, FITM2, NIPAL2, MAP4K4, PLA2G4B, IQCC, UTP18, FBXO11, XBP1, RPUSD2, SERBP1, BCORL1, CXADR, WDR27, MTFMT, LOC400499, FLNA, CELF4, FANCI,
SPATS2L, PRRC2A, MAP3K8, SOS1, IFT46, MTERF2, CCDC62, PDCD5, ZNF627, TNRC6A, PCSK7, RPP21, HSPB9, PNISR, SLC75A1, POLD2, JAM3, CAP1, MTMR12, USP40, RABGGTA, BIN1, CDC34, LIME1, CAMSAP1,
ACTL6A, TBL3, LRCH1, MTTP, CSRNP2, YLPM1, COXFA4L2, TMEM105, FAF2, RPS6KA1, CNOT2, FAM171B, RFESD, FRS2, PTBP3, DYNLT2B, VPS54, BSDC1, EEF1G, CENPK, PKM, VEZF1, NRIP3, ODR4, EN2,
BOD1L1, EIF2B3, TCEA2, OXSR1, ATP6V0A2, YY1, ERMP1, CPSF3, AS3MT, DNAJB4, ZBTB11, PURA, PLPBP, FGFR1OP2, STPG2, STRADA, AZIN1, TIRAP, IQCK, UBR1, PYGO1, ZNF582, TMED10, ANKLE2, CHCT1,
MCM10, PPP1R15B, MAPK1, SLC25A39, CHMP4B, THEM4, AKAP10, RPTOR, TRPM6, CHCHD7, ANKRD49, GRHPR, RAB3GAP2, GPR20, DCTN4, ASH1L, RSL24D1, DDX47, HBM, ATAD1, CEP43, NDUFAF5, STX11, DECR2, MEIS2,
CKS2, PHIP, SEC61B, SGSM2, TMEM259, NEDD4, FGFR4, ZNHIT3, LRP5, CEP131, ZNF670, ATM, PRKCA, NRP2, CDK7, STARD6, CDC42BPA, ZNF17, ARHGEF10, DGKD, RPS6KA2, FGF8, MSRB1, BTBD6, DIMT1,
CELF1, NUBPL, CLCN3, WDR62, SP2, MLYCD, ZNF254, ATMIN, CCDC78, ZNF584, KCNG3, ADAT3, PTEN, PRDM4, TXNL1, CBX7, PSKH1, SELENOT, POGLUT3, MAP2, GOLPH3L, TRAPPC3, MARF1, CAMK2G, CEP68,
FER, HAUS7, EPM2AIP1, FBXO9, EPM2A, TEX38, CEP85L, C14orf93, XPR1, RAB6A, HSD17B12, ZNF697, LIAS, ZFAND5, RNF157, SUPT5H, TRMT13, NAPA, PPP1R13B, PAFAH1B3, SLAIN2, TC2N, DNAAF5, NDUFC2-KCTD14, PYROXD1,
SMIM19, SMTN, GLO1, CXorf38, SLC25A32, CAMKK2, SNRPB, SYVN1, RAB9A, MANEAL, CCDC28A-AS1, RBM10, CLTC, DAZAP1, CTPS2, FAM91A1, NUMA1, ZDHHC4, CXXC4, DFFB, ELOF1, RPL39, LRRC61, MAT2A, FAAP100,
COPS8, CNTRL, MPLKIP, SYNE1, MAPK8, DGCR6L, RNF26, RAB7A, ITPRIPL2, ADAR, PSMB2, NETO2, IQCB1, GPATCH4, ARL15, KAT7, ATP13A4, TRAPPC9, FCHSD2, CENPX, IDH2, AQR, E2F6, OAZ2, RMI2,
TPK1, ATP6V0B, EXO5, NEK6, LMNTD2, AZIN2, FAM241B, FHL3, EXTL2, GNAL, IKBIP, SNAPC3, RPA3, CINP, TGFB2, PDE12, MTMR4, PFAS, NBPF19, ZNF33A, CYSTM1, CPNE9, SLC15A3, SAMM50, SCAND1,
ERP29, URM1, POLR1E, CKLF-CMTM1, USF3, FCRLB, PLEC, SLC25A21, CHERP, DNAAF6, ELL3, ADIG, COXFA4, ARL2BP, EPHB3, CHADL, SAMD12, HMGCL, DRC1, SKP1, NVL, XPO7, TRIO, TMEM135, WASHC2A,
PRR13, SDHA, VAMP7, MVK, TUSC1, MYBL1, SEPSECS, ZNF576, NKTR, TMED7, ZNF227, NFAT5, INVS, HYKK, UBE3B, PPIG, ZMYND19, VANGL1, GLOD4, COQ2, ZNF321P, GAD1, UACA, TM6SF2, ZNF48,
ITGB3BP, PFKFB2, SAAL1, YIF1A, SCML1, AMOTL1, DDB1, GK5, NSMCE2, PJVK, SNF8, FBXW7, FAM111A, PLPPR1, ERICH1, ABHD16A, RIN1, MARCHF9, AMACR, ZNF567, ZMAT3, ZBTB49, KIF15, XRN1, ALKBH8,
IK, DHODH, RNF14, DOLK, NMT2, IRF7, ITPRIPL1, NDUFC2, ARF4, DOCK9, FBH1, ZNF224, MAN2A2, NOAZFP, RDH14, SSBP4, SLC26A2, SMC1B, RPS27L, CENPA, FKBP10, DNAI7, NARF, MAP1LC3B, SLC3A2,
HTR7, NTN3, BAZ2A, ELOVL1, SRRT, ARPC1A, EIF4ENIF1, PTPRA, EPHX1, MXRA8, SLC4A4, OAF, MASTL, PBXIP1, EARS2, TXNRD3, C4orf36, SH3YL1, RSL1D1, PLD6, ARFIP2, HMGN4, RHCE, MYO1A, SRPRB,
LMBRD2, SERINC5, KLF6, MMS19, PLEKHB2, HSD17B10, MAP3K14, DPH5, DHRS3, EXOC2, FKBP5, MAT2B, MMUT, NUP205, MRPL51, EFNB2, PRR7, ATP5IF1, UMAD1, KCTD21, ZC3H7B, BCL2L1, HSDL1, CTDSP2, TMBIM4,
ATP6V0E2, MPHOSPH6, KLF14, TATDN2, VWDE, COQ6, ZNF714, THRB, GKAP1, KLC1, HERC3, ZNF10, ATG16L1, PAICS, SNAPIN, RAD54L, NHEJ1, DCAF7, ELOVL6, MRPL58, BRIX1, TSC22D4, GAS2, GFUS, EIF3F,
COPZ1, CGRRF1, PPP1R3F, TAFAZZIN, SETBP1, SPECC1L, PPP4R3B, TPCN2, KANK2, GTF2I, ASB7, PISD, NKRF, PMAIP1, CSAD, ELP2, ZNF92, PPM1A, CLDN10, DIP2A, CMBL, CBFB, SPATA33, CDKN2A, LAMTOR2,
PLEKHM3, PYCR1, OTUD1, EMP2, PLD1, HIP1R, ARFIP1, NR2F2, ABHD11, MCM3, GBA2, MSANTD2, KANK1, LRSAM1, UCK1, CEP295, KRT80, STK17A, TRIP11, MMAB, ALYREF, ZNF175, LYRM7, PSIP1, CADPS,
RPL22L1, SIKE1, EIF4G3, ANKRD54, DOK4, LIMD2, MYO3A, YWHAE, ACP2, ZNF510, PTCD1, ARPP19, SIGLEC9, VCL, LPCAT1, WAPL, KCTD9, SYTL1, CDK11A, EPHA3, ZNF223, BEND6, GNPDA2, MAPK8IP2, VCF2,
SLFN5, YWHAH, KHK, U2SURP, PHB2, ZZZ3, COPE, ZNF516, IMPACT, PHKG2, PLPP7, NSD3, FAAP20, LRTOMT, PRSS23, TMEM184A, AGPAT2, ATP6V1E2, CIB1, CCT6B, VPS33A, ITGAV, LYL1, ADAMTS14, STAP2,
BLTP3A, PLCD1, DDOST, ETNK2, PPM1K, DHRS12, PDE10A, TEX264, DNAJA2, NT5DC2, CLGN, ZNF839, SLFN13, RCE1, SNAP47, UGT8, MITD1, MIOS, PLXNB2, THAP9, TP73, DUSP12, DRG2, RCOR3, SARAF,
HSPA14, GGA1, SUMO3, MNX1, PLAT, KANSL1L, FAM53B, SLC30A5, CDCA7L, LHX3, TCP1, SRP68, C1GALT1C1, CD99, EXOSC4, EFR3B, SH2D6, LRPPRC, TMEM101, HOMEZ, PAQR8, SLC2A8, GPR137C, RPL3, KAT8,
PRICKLE1, TEKT4, PSMB3, CECR2, CORO7-PAM16, G6PD, SENP8, SLC10A3, RFFL, DICER1, LOXL2, HMGA1, ATF3, DNTTIP1, RSU1, NR2C2, ANLN, PRRT2, CDK14, NAA60, KIAA1958, BAIAP2, KLHDC10, ABCD4, FAM184A,
CACYBP, HSPH1, MPND, GLB1L, TAF4B, MICU3, NFE2L1, MANF, CARMIL2, RALB, CEND1, COQ10A, CUTC, JRKL, CROCC2, ARV1, POC1B-GALNT4, SMARCC1, GCC2, RANBP17, WFS1, UCHL1, EYA4, HOXB6, STAB1,
IBA57, PPIH, VPS26B, CASP2, MDH1B, ZSWIM8, RBBP7, MRFAP1, DMPK, AK7, CPA5, RPL8, DYNC2LI1, HRAS, CAPRIN1, PIGG, SETD5, RNGTT, GATA2, XRRA1, VAX2, HSDL2, AK3, PCM1, CREB3L4,
UBA1, CAMTA2, RIPOR1, PTOV1, SEL1L, AKAP12, TRIM4, VMA12, RBSN, RGS2, ACAP3, NRDC, ROMO1, MAML3, MRPS35, ZFP82, TRAPPC13, ITGAE, ENTR1, ALDH6A1, BNIP2, TOMM70, SLC25A5, SKA1, WDR54,
MICOS13, NR2F6, CFAP410, SPCS2, SRP14, GPR108, CPT2, PXMP2, ZFPL1, ZNF117, ZNF775, NTAQ1, SETD4, SMURF1, AJUBA, NECAB3, FBLN1, RGS9BP, CCDC117, SNX17, IDH3B, RAF1, FRA10AC1, ART5, CNTLN,
CLPTM1, FBRS, UNC45A, NFIL3, RECQL, NAA20, MBOAT2, GUSB, AMFR, ABHD17B, ZNF101, ZNF451, ZNF44, MEIG1, ZNF764, ARHGAP40, VSIR, ALDH18A1, PCNX4, SNX15, POMGNT1, TSPAN10, ACACB, AGL, HLX,
ELP1, BCL3, CCDC9B, AIMP2, ALG10B, RASGEF1B, ZNF432, TLCD1, ALKBH3, MRPL52, SHPRH, GLDC, MSRB3, LATS1, MAP2K5, MINDY2, PTPN12, PDCL3, UNKL, WDR90, POLR2C, ETFBKMT, ECE1, ZNF579, PWP1,
ALDH4A1, GNAO1, TMEM245, DKC1, PLA2G4C, NDUFA2, TEFM, ZNF32, SLC25A36, TUBB2A, GPC5, PPP1R26, ATP11B, GEMIN4, AACS, ZNF91, PRNP, LRFN4, LYPLA1, SMUG1, POLR3C, PELI2, ELAPOR2, TPST1, FNTA,
PHLDB1, PLIN5, KIF9, DMC1, GNG7, IGFLR1, SGMS1, PLSCR4, INPP5A, B4GAT1, RANBP6, FAM227B, LZIC, FOXN3, STIM1, RAD1, SHBG, GDF1, CEBPA, RTL8B, ZNF382, ZNF398, LZTFL1, CABIN1, ZNF318,
KBTBD6, MDM2, POLR2F, ALKBH4, ZNF561, NUP58, CCDC181, TUBA1A, DPH6, CCDC77, ITSN2, CRISPLD1, ZMAT2, ANGEL1, DDX19B, COA8, TRAF7, CENPQ, SLF1, RP9, SRD5A1, PRC1, PLRG1, ATXN7L1, TEX9,
PEF1, SYNM, ACP5, PHOSPHO2, METTL2A, ADAMTSL5, RAD23B, FBXO16, PTCD3, RSRC2, XKR9, PSMD12, IQCH, NXT2, ADGRE5, HTT, POU2AF3, KRT18, SPRY1, SYNGR3, ANKRD13A, SLC38A4, CTNNAL1, GSK3A, ZNF232,
IPPK, TRIM44, HCN4, INO80B-WBP1, NUDT3, MAPKAPK3, MACO1, TUBGCP5, TRIAP1, WASHC4, ZNF816, AMDHD1, XAB2, EWSR1, ZNF700, SUGT1, EVA1A, LEPROTL1, ARC, ENY2, DLX6, MRPL33, GAK, ORC6, RTCA,
BCAP31, DENND2B, LMX1B, ZNF212, SERTAD1, CCDC82, GAR1, HOXB13, CPSF2, TOGARAM1, ATG13, PCSK6, METTL21A, PSME4, PLAA, PUS1, SLITRK5, MED30, EHHADH, TNK1, SNX29, SLC16A10, PGBD2, PRPF18, UBQLN4,
SSR3, SAFB2, RPP14, PPDPF, IFFO2, TMX4, ERRFI1, QNG1, MAST4, TRMT11, FN1, MUC1, MED23, RPP38, DEF6, ECI1, EIF3B, ATP6V1H, RBM42, GADD45B, TMTC2, TFPI2, WDR44, PEX11A, STAMBPL1,
ACTR5, CYTH1, ZBTB14, PDZD7, KCNH3, HEMK2, SNRNP25, FAM149B1, FAM234B, ZNRF3, NOG, CDC50A, COQ9, SSC4D, MECP2, DEPDC5, NPDC1, DUSP16, DSN1, SEC11A, MAPK9, COPS3, RAB11FIP1, PAK4, POM121,
INSRR, STIL, TBC1D2B, DAB2, BAK1, PLXNA3, PLXNB1, MED17, C2orf15, NUMB, DHRS7B, TCEANC2, EIF5A2, GPR155, THAP8, EDC4, H2BC13, DDX49, ATG4C, PRUNE1, BLOC1S5-TXNDC5, PTP4A2, RBM23, HELLS, TMEM175,
DEPDC4, CEP170, GPM6A, HOXB3, RRS1, STMN3, AP3M2, RASSF4, SGO1, SESN1, U2AF1L4, CCDC61, PPA2, EFHD2, PSD3, NCAPD3, PTMS, ASIC3, PXDC1, NAP1L1, DPY19L1, ZNF30, SGSM1, PHAF1, KCTD15,
FOXA1, G2E3, FZR1, COPS4, SAYSD1, SDF2, ARHGAP32, H2BC11, CDK5R1, C5orf15, BICRA, YJU2B, TIAL1, MCM4, KIF2C, LYN, HMMR, PIP5K1A, SLC25A12, SLC5A2, SAXO1, TMLHE, BCL7B, PSPC1, ZFYVE16,
BCCIP, DEK, TRIM3, MYC, TIGD1, ZNF197, RPS6KA4, TPPP, TMED4, APAF1, PRCP, ATP1B3, PAN2, CYB561A3, SAPCD2, ZNF813, TMEM59, PTPN18, PMVK, EPG5, UBXN6, MRPL35, SMAD3, C9orf78, SLC9A5,
PRKAA2, TFAP4, NAA10, CDKN2C, PDHX, CIDEB, ST6GALNAC4, CDC40, LLPH, CWC25, C11orf68, SCRN2, PLEKHA2, DESI1, TRUB2, KDM4C, PALS1, KDM4D, NOC3L, NCKAP5, SLC9A1, DNAJB12, ASB6, GPT, ZBED5,
MICAL1, CNNM2, RAB14, VRK1, GPAM, CHMP3, SLC41A1, CSK, NAPG, DHX30, TFEB, F2RL1, TUBGCP3, LRCH3, FASN, DAO, AP3S1, ARID3A, ATP2B1, FUBP3, DDX55, ARL4D, SOX7, SLC16A1, ANKRD31,
KIF13B, INSIG1, TBCEL, HCFC1, SLC35D2, EPHA2, B3GNT5, SEC23A, PIGZ, RAP1B, CENPH, IDH3A, UQCC5, CAPS2, SH3PXD2A, C9orf72, TM2D3, ZNF225, HDAC1, PALM2AKAP2, RBKS, MALT1, UBC, TYW2, CSGALNACT2,
RSPH3, FGFR3, WDR82, BAG1, CRAMP1, LIMS2, GATA4, CDC20, IFT172, CCNT1, SYT3, FARP2, HNRNPA2B1, BRD2, PIF1, VDAC2, PAWR, LDAH, HIKESHI, TMEM44, G3BP2, FASTKD4, CHMP2A, SECISBP2L, TOR1AIP2,
ZNHIT2, TRIM36, DDX27, RPS14, PPP2R1B, EPHA6, KHDC1, SMIM14, CCDC6, AGK, ACYP1, HOXA11, H2BC4, P2RX4, NCLN, ACER2, POFUT1, MTARC2, SSH2, TIMP3, MLX, FAM20A, CHLSN, SOD2, SNAP29,
SIRPA, ZDHHC3, H2AC12, TRADD, RELT, METTL9, PCDH19, ZNF408, TAF8, USP16, ST3GAL4, UBAC2, NSMAF, CCSAP, CLU, RSBN1, PXT1, ANTXR2, GCHFR, PPARG, MGAT4B, SKIL, MAPKAPK5, AP4M1, DCUN1D3,
EFHB, FANCA, TUFT1, PTTG1, EVI5, NRL, VPS4B, THAP6, SNX1, ULBP2, TUT1, PIK3CB, MUS81, APOLD1, TNFAIP3, STX16, CPNE3, ADGRV1, ADAMTS15, TARBP1, GATAD2A, SCLY, ZNF782, VCF1, CHPT1,
TRIM33, KREMEN2, TTC17, AKR7A2, PIM1, UFM1, MSL3, NABP1, CHID1, MYSM1, NONO, TACC2, CYB5R3, RIC1, ENO3, CLIC4, CHORDC1, RFC4, TRIM25, LPGAT1, QSER1, FBXO5, TIMM50, AHCTF1, RHOT2,
PLCH1, C17orf67, THBS1, SLC25A4, WDR74, TIMMDC1, NTM, TSHR, PRDM1, ZNF165, PPP1R16A, MED13L, MIPEP, ACKR5, PROSER1, HTRA3, SLC36A4, OSER1, LBHD1, GAREM1, SMAD4, PTCH1, NAXE, WDR5B, SETD9,
ARFRP1, GGA3, DPM3, ZNF814, MAGED1, WDR43, SMG8, FOXP1, SNX33, MOSMO, RHOF, ERG28, ZNF596, RNF40, NLGN1, LZTS1, BRPF1, NCOA7, RABL2B, TUBB6, EIF2A, LYST, GRPEL2, COA1, GFER,
RBM6, PDCD10, NEDD8, SNX9, AHDC1, NPHS1, EEF1A1, PDE11A, ZFAND6, POGK, EDC3, SAMD5, RCHY1, IL11RA, CADM2, C5orf24, FOXC1, SYNGR2, CCDC93, DZIP3, PEX1, WSB2, RNF215, FLVCR1, BRCC3,
SNRPB2, SMARCAL1, EEPD1, EHD4, AP1G2, CNOT6L, ZNF765, STK11, TMEM268, PPEF1, STK32C, ZNF622, MRPL53, DNAJB14, CACNB3, WARS2, SPAG7, SGF29, NDST2, LRP1, AMD1, GMNN, STRN, ZNF146, MRPL21,
UBFD1, LSM7, NME3, ATP6AP1, HSBP1, HNRNPK, G6PC3, LRIG2, SMPD1, CARS1, ZNF583, COX7A2, MIEF1, TTC33, USP35, SIRT6, CHAD, FXR1, CES2, DNAJC28, RERE, TAF2, GCNT1, ARHGEF7, MRPS28,
CSTF2T, FBN1, C1orf122, MRRF, CFAP69, PRDX6, LANCL2, DDI2, TRUB1, MSRB2, NUDT13, IDH3G, ABCF2, LTB4R, MRPS27, EYA1, MRPS16, RBM47, CCDC175, FKTN, RNH1, PI4K2B, TSSC4, POFUT3, ADAP2,
NFE2L2, ADM, IRX3, PLGRKT, AKAP17A, RCBTB2, ANAPC1, HLCS, BAG4, ADIRF, ZNF66, SREBF2, ADGRE3, ZNF200, EZR, HSP90B1, SEMA3D, COPS7A, ATF7-NPFF, ARHGAP21, TMEM231, GALNS, ZFYVE21, MTA2, ZNF708,
CHAC1, SLC12A6, USP9X, CDKN1A, NEMF, TEDC1, ARPC2, SFXN5, ENAH, PSAT1, KDELR2, TRIM65, LMF1, TSPAN17, CTTN, ST3GAL6, STEAP3, P4HA2, FAM174C, TSNAX-DISC1, OPRM1, DDX42, ZMAT4, ZFHX3, CYP2R1,
GSTZ1, COX6B1, STRN3, MYL11, DCAF1, EEF1D, TDP1, SATB1, ZNF805, ZNF273, PPM1J, ELMOD3, ELOA, MFF, COMMD9, COL20A1, USP54, SLC66A3, ODF2L, SCAND3, CBX2, PDE4C, OBI1, PRR14L, SLC11A2,
SLC25A29, SCRIB, SCMH1, LSG1, NGLY1, EFNA4, CHMP6, WASF1, ARFGEF1, RSF1, ZNF557, SRRM5, DUSP5, DUSP3, UGDH, B4GALT1, TMSB10, TSC22D2, TLR5, SCAP, ANKS6, DOK6, PACSIN3, HIBADH, NEIL3,
CDCA8, C2CD5, LSM5, TWNK, TENT2, TGDS, MRPL17, TCERG1, PURB, EXOSC8, ANKHD1-EIF4EBP3, TACC3, UBOX5, B3GALT4, PLEKHH3, HMGB1, NECTIN1, SEL1L2, CNOT1, UBR7, HSPB1, LUZP1, BLOC1S6, SIX4, RNF111,
EXOC6, VRK3, MCRIP2, TIMM8B, SAMD8, GYG1, CCDC66, ASAH2B, NDUFS7, FBXO44, RPL27A, APH1B, ATP5MF-PTCD1, FBXO41, SKIC3, SLC19A1, RGMB, MLLT6, IL9, PDHB, DPAGT1, BBS1, MPI, ZDHHC20, ARHGEF3,
LRRC9, H2BC26, ZC3H12C, GTF2E1, CSRP1, GPR27, SMCHD1, TRIM29, LRRK1, AGPS, TOMM22, SF3B3, HEATR3, MIPOL1, DRC10, ESRRG, BAD, ILK, COX16, PDE4A, RNFT2, CENPS-CORT, AKAP8L, GALP, LONRF3,
DYNC1I2, STX2, TSPAN12, TERF2, TNFAIP8, ZNF485, PRKG2, PRRC2C, MLF1, POU2F2, QPCTL, ABR, IL7, ADAM22, KDM7A, RAB40C, ANKHD1, ZDHHC14, ARL8A, GOT1, HNRNPAB, STXBP1, PRIM2, LHX4, SMIM10L1,
MARK3, UBB, SC5D, SLC25A40, ACVR2A, C19orf48P, ZNF678, SSR2, PHYKPL, SAXO6, SSB, GIT2, PTK7, AGBL3, ZFAND1, KIAA0513, GRK5, TCF19, RPS6KL1, FRAT1, VWA5B2, DGKA, SELENOF, PAK1IP1, UBP1,
SNRPF, TRAF6, COL13A1, PPP3CC, BUD23, TSPYL1, ZNF780B, CWF19L1, MEX3C, ZBED3, MAP1S, ZDHHC12, GAN, MBOAT1, ARHGEF19, IFTAP, RFX5, TRIM41, SNX25, C19orf81, H2BC15, TMEM129, MAPK12, CILK1, PTBP1,
VWA8, MLF2, CNTNAP2, ALG1, STK17B, ZFAND2B, LYSMD3, CTNS, LEF1, LSM8, AFG3L2, PIK3R2, IL12B, TTYH2, GRAMD2B, MMP24OS, EMC8, SHMT2, AREL1, TMEM9B, DDX3X, EPS8L2, TTBK1, FRMD8, MAZ,
OIP5, DZANK1, TMED9, DENND3, DDRGK1, NPLOC4, ZBTB6, KPNA3, RPL9, FERMT2, RRP1, ZNF689, CKLF, DRG1, PSAP, MGST2, ADCY9, ETS2, OARD1, PLCD3, ZBTB41, KIZ, EMD, IPO8, CHD9,
ZFP64, TIMM29, ARB2A, TMEM267, ARMCX4, RPL36A-HNRNPH2, KARS1, CLPTM1L, KCNH1, AP5B1, THAP12, SLC27A4, ZBTB21, DUS2, CDCA2, SMARCC2, BCL6, MED21, SVOPL, RTKN, MDN1, EPS8L1, PDSS2, LRRC4C, NFKBIZ,
RB1CC1, GNPAT, SLC7A6OS, SLC29A1, CATSPERE, TNKS2, U2AF2, TMEM192, LYPD1, ABHD18, PGPEP1, NIPBL, FBXL9P, MED19, ABCD3, PLEKHG2, PIK3C2B, SPPL3, JPT1, ARPC4, KISS1R, IDH1, BCKDK, FAM81A, GSN,
CTDP1, SESTD1, MORN1, SENP1, PDE7A, P3H1, RPS28, CCNB2, POLI, UBR4, NFXL1, UBAC1, TRAPPC5, SREK1IP1, PTGFRN, PSMG4, IFRD2, TBKBP1, CAMLG, PRPF38B, SDHAF4, CCNB1, MLLT10, ABCC3, SLC61A1,
CCND3, SIVA1, NMNAT1, USF1, PSTPIP1, DDB2, DDX5, ZNF549, FAT4, POLR3D, MBD6, NDUFA13, TOMM20, DHX35, PTPN21, EEF1AKMT1, KRCC1, APPL1, STAMBP, CCDC171, CPAMD8, DCLRE1B, TESK1, PAX3, ZXDC,
HDDC2, AKAP7, MRPL9, AMPD2, SLC5A6, MBTPS2, EGFL8, BPHL, GARNL3, RALY, MACIR, CPAP, RASSF3, ZFAND2A, HGS, RPL15, ATP7B, NPTN, ABHD1, MTLN, CLASP2, VPS13D, TANC1, ZNF543, AKAP3,
RDH11, ORC4, EIF2D, ZNF768, GNPDA1, UBE2E1, ATXN10, PCBP1, BRIP1, BICRAL, ATR, ZEB2, ZNF575, ADRA1B, PIMREG, MYL12A, PCP2, ESD, NRG1, PCNX3, SPTAN1, SUMF2, CDK5, UTP14A, TTC36,
CAV1, GNB4, ZNF625-ZNF20, PHOX2B, MGRN1, RNPC3, NOP2, MTHFD1L, APC2, CTNNB1, HHEX, HS1BP3, KANK3, UBE3C, TBC1D22B, ATOX1, DENND2C, OSBPL1A, ZNF302, PATL2, RTN4RL2, GLUL, IRX5, ATP6V0C, VDAC3,
COMMD5, PLPP3, SPPL2A, SLC35F6, R3HCC1, SLC39A6, ZCRB1, SFMBT2, NECAP1, FBXO43, GRID1, DERL3, FGGY, ZBED4, PACSIN2, IMPA2, HOXA10, THAP5, SLC25A53, CCDC97, SUGP2, ING4, TMEM41A, ARHGAP29, OPA1,
ZRANB3, ZNF568, DYNLL1, CALR, DAPK1, FDX2, CEP250, INPP4B, MAP2K1, REV3L, HLA-DMA, GON4L, HMOX2, ZYG11B, ISOC2, TGFBRAP1, LMBR1, ARPC3, ARL14EP, CDK13, TBC1D22A, TRA2A, PTER, UQCC4, COQ4,
TJP1, LASP1, NOL10, B4GALT3, SDCBP, DENND6A, ZKSCAN8, PHRF1, ZBED8L, SMCR8, MOSPD1, TMEM218, ADO, ZFPM1, FILIP1L, YWHAQ, P3H3, SNRNP48, NKAPD1, NOP53, CFL1, WIPI2, ROBO3, DPCD, RUFY1,
CRACR2B, PPFIA3, NEDD8-MDP1, UBE2S, UBXN1, ANO10, SETD6, TAF13, TARDBP, MSLNL, NBPF1, EFR3A, H1-4, RBCK1, TTLL12, PIK3CA, PPP1CA, CCDC170, KPNA2, M1AP, DDX6, SIRT5, AP2B1, DDIAS, PPM1M,
GATC, ACTN1, RNF181, SLC9B2, XYLB, WASF2, PSMA5, CNST, SYTL2, MLXIP, SHF, ULBP1, MEAK7, INTS4, CLDND1, MATCAP2, DNAJC11, SH3BP2, COX19, EID1, ZNF570, UFD1, VASN, KIAA0319L, SPATA13,
PGM2, LRRC14, TRPV5, TSPYL4, DBP, SLC4A2, TMEM69, CAMK1, ZRSR2, XPO6, ZDHHC1, GPALPP1, AUNIP, DNAJC14, TFG, ZNF384, SELENOM, DHDH, ATPAF2, N4BP1, PFKFB4, DELE1, AURKB, ATP6V1F, UAP1
